Organism: Homo sapiens
Source: miEAA, NPInter mature

microRNAs (113):
hsa-miR-106a-3p, hsa-miR-106b-3p, hsa-miR-1202, hsa-miR-1227-3p, hsa-miR-124-3p, hsa-miR-1256, hsa-miR-1258, hsa-miR-1287-5p, hsa-miR-1304-5p, hsa-miR-130a-3p, hsa-miR-130b-3p, hsa-miR-139-3p, hsa-miR-142-3p, hsa-miR-148a-3p, hsa-miR-148b-3p, hsa-miR-152-3p, hsa-miR-17-3p, hsa-miR-181a-3p, hsa-miR-181b-5p, hsa-miR-181c-3p, hsa-miR-181d-5p, hsa-miR-1827, hsa-miR-1909-3p, hsa-miR-19a-3p, hsa-miR-19b-1-5p,
hsa-miR-2053, hsa-miR-20a-3p, hsa-miR-20b-3p, hsa-miR-221-3p, hsa-miR-222-3p, hsa-miR-223-3p, hsa-miR-27a-3p, hsa-miR-27b-3p, hsa-miR-301a-3p, hsa-miR-301b-3p, hsa-miR-302a-3p, hsa-miR-302b-3p, hsa-miR-302c-3p, hsa-miR-302d-3p, hsa-miR-302e, hsa-miR-30a-3p, hsa-miR-30b-3p, hsa-miR-30c-1-3p, hsa-miR-30d-3p, hsa-miR-30e-3p, hsa-miR-3116, hsa-miR-3118, hsa-miR-3129-5p, hsa-miR-3132, hsa-miR-3159,
hsa-miR-3160-3p, hsa-miR-3186-3p, hsa-miR-3197, hsa-miR-320a-3p, hsa-miR-320b, hsa-miR-320c, hsa-miR-320d, hsa-miR-320e, hsa-miR-338-3p, hsa-miR-33b-3p, hsa-miR-340-3p, hsa-miR-34b-3p, hsa-miR-3666, hsa-miR-369-3p, hsa-miR-371a-3p, hsa-miR-372-3p, hsa-miR-373-3p, hsa-miR-374c-5p, hsa-miR-378a-3p, hsa-miR-378b, hsa-miR-378c, hsa-miR-379-3p, hsa-miR-411-3p, hsa-miR-422a, hsa-miR-4251,
hsa-miR-4262, hsa-miR-4269, hsa-miR-4295, hsa-miR-4316, hsa-miR-449c-3p, hsa-miR-454-3p, hsa-miR-499a-3p, hsa-miR-506-3p, hsa-miR-513a-3p, hsa-miR-515-3p, hsa-miR-518a-3p, hsa-miR-519a-3p, hsa-miR-519b-3p, hsa-miR-519c-3p, hsa-miR-519d-3p, hsa-miR-519e-3p, hsa-miR-520a-3p, hsa-miR-520b-3p, hsa-miR-520c-3p, hsa-miR-520d-3p, hsa-miR-520e-3p, hsa-miR-520g-3p, hsa-miR-520h, hsa-miR-526b-3p, hsa-miR-527,
hsa-miR-541-3p, hsa-miR-543, hsa-miR-548t-5p, hsa-miR-569, hsa-miR-570-3p, hsa-miR-582-3p, hsa-miR-647, hsa-miR-650, hsa-miR-655-3p, hsa-miR-760, hsa-miR-887-3p, hsa-miR-93-3p, hsa-miR-935

microRNA set: CAPRIN2
